Organism: Homo sapiens
Source: miEAA, miRPathDB GO Cellular component mature

microRNAs (6):
- hsa-miR-199a-5p
- hsa-miR-193b-3p
- hsa-miR-126-3p
- hsa-miR-221-3p
- hsa-miR-200b-3p
- hsa-miR-200c-3p

microRNA set: extrinsic component of membrane
